Organism: Homo sapiens
Source: miEAA, NPInter mature

microRNAs (19):
- hsa-miR-106a-3p
- hsa-miR-106b-3p
- hsa-miR-1224-3p
- hsa-miR-1256
- hsa-miR-1260a
- hsa-miR-1260b
- hsa-miR-1287-5p
- hsa-miR-17-3p
- hsa-miR-186-3p
- hsa-miR-20a-3p
- hsa-miR-20b-3p
- hsa-miR-3127-5p
- hsa-miR-4284
- hsa-miR-4323
- hsa-miR-512-3p
- hsa-miR-519d-3p
- hsa-miR-526b-3p
- hsa-miR-552-3p
- hsa-miR-93-3p

microRNA set: PLIN5
